PD090653
Homo sapiens, Probes & Drugs

Targets (6):
- DRD1 (dopamine receptor D1): cellular pActivity 6.69
- DRD2 (dopamine receptor D2): cellular pActivity 6.84
- DRD3 (dopamine receptor D3): cellular pActivity 6.83
- DRD5 (dopamine receptor D5): cellular pActivity 6.58
- HRH1 (histamine receptor H1): cellular pActivity 7.4
- HRH3 (histamine receptor H3): cellular pActivity 9.45
